# Highly expressed in Myoblast

Organism: Mus musculus
Source: miEAA, Cellular miRNAome Highly expressed mature

microRNAs (10):
- mmu-miR-222-3p
- mmu-miR-10a-5p
- mmu-let-7b-5p
- mmu-miR-27a-3p
- mmu-miR-22-3p
- mmu-let-7f-5p
- mmu-miR-26a-5p
- mmu-let-7c-5p
- mmu-miR-100-5p
- mmu-miR-21a-5p
